# vegetative growth: normal rate

Organism: Saccharomyces cerevisiae S288C
Source: Saccharomyces Genome Database phenotype annotations

Growth under standard culture conditions (liquid or solid media).

Genes whose perturbation gives this phenotype (1):
- STE11 (mitogen-activated protein kinase kinase kinase STE11): activation, heterozygous diploid, very minor growth defect at 32 deg C, compared to 28 deg C PMID:17341836
